Organism: Homo sapiens
Source: Enrichr library BioPlanet 2019
Set type: genes taking part in a curated pathway
Resource: https://tripod.nih.gov/bioplanet/

Genes (93):
- STAT5B (signal transducer and activator of transcription 5B)
- AKT2 (AKT serine/threonine kinase 2)
- TSC2 (TSC complex subunit 2)
- EREG (epiregulin)
- MAPKAP1 (MAPK associated protein 1)
- TRIB3 (tribbles pseudokinase 3)
- JAK2 (Janus kinase 2)
- AKT1 (AKT serine/threonine kinase 1)
- GSK3B (glycogen synthase kinase 3 beta)
- FOXO1 (forkhead box O1)
- PRL (prolactin)
- TAB2 (TGF-beta activated kinase 1 (MAP3K7) binding protein 2)
- AKT3 (AKT serine/threonine kinase 3)
- NRG3 (neuregulin 3)
- NCOR1 (nuclear receptor corepressor 1)
- CHUK (component of inhibitor of nuclear factor kappa B kinase complex)
- PSENEN (presenilin enhancer, gamma-secretase subunit)
- MLST8 (MTOR associated protein MLST8)
- GH1 (growth hormone 1)
- BTC (betacellulin)
- CDK1 (cyclin dependent kinase 1)
- SOS1 (SOS Ras/Rac guanine nucleotide exchange factor 1)
- APH1A (aph-1A gamma-secretase subunit)
- FOXO4 (forkhead box O4)
- S100B (S100 calcium binding protein B)
- SHC1 (SHC adaptor protein 1)
- KRAS (KRas proto-oncogene, GTPase)
- GHR (growth hormone receptor)
- SH2B1 (SH2B adaptor protein 1)
- NR4A1 (nuclear receptor subfamily 4 group A member 1)
- NRG1 (neuregulin 1)
- THEM4 (thioesterase superfamily member 4)
- ADAM17 (ADAM metallopeptidase domain 17)
- BAD (BCL2 associated agonist of cell death)
- EGF (epidermal growth factor)
- ERBB4 (erb-b2 receptor tyrosine kinase 4)
- BTRC (beta-transducin repeat containing E3 ubiquitin protein ligase)
- GH2 (growth hormone 2)
- NRG4 (neuregulin 4)
- PRLR (prolactin receptor)
- PHLPP1 (PH domain and leucine rich repeat protein phosphatase 1)
- MDM2 (MDM2 proto-oncogene)
- MAPK1 (mitogen-activated protein kinase 1)
- GRB2 (growth factor receptor bound protein 2)
- YWHAB (tyrosine 3-monooxygenase/tryptophan 5-monooxygenase activation protein beta)
- CXCL12 (C-X-C motif chemokine ligand 12)
- ESR1 (estrogen receptor 1)
- NCSTN (nicastrin)
- CREB1 (cAMP responsive element binding protein 1)
- CASP9 (caspase 9)
- CDKN1B (cyclin dependent kinase inhibitor 1B)
- PDPK1 (3-phosphoinositide dependent protein kinase 1)
- ITCH (itchy E3 ubiquitin protein ligase)
- GSK3A (glycogen synthase kinase 3 alpha)
- MAP2K1 (mitogen-activated protein kinase kinase 1)
- EGFR (epidermal growth factor receptor)
- FOXO3 (forkhead box O3)
- RICTOR (RPTOR independent companion of MTOR complex 2)
- PGR (progesterone receptor)
- UBB (ubiquitin B)
- CSH1 (chorionic somatomammotropin hormone 1)
- NEDD4 (NEDD4 E3 ubiquitin protein ligase)
- PSEN1 (presenilin 1)
- APH1B (aph-1B gamma-secretase subunit)
- ERBB3 (erb-b2 receptor tyrosine kinase 3)
- HBEGF (heparin binding EGF like growth factor)
- WWOX (WW domain containing oxidoreductase)
- STAT5A (signal transducer and activator of transcription 5A)
- PIK3R1 (phosphoinositide-3-kinase regulatory subunit 1)
- CDKN1A (cyclin dependent kinase inhibitor 1A)
- YAP1 (Yes1 associated transcriptional regulator)
- MAP2K2 (mitogen-activated protein kinase kinase 2)
- UBA52 (ubiquitin A-52 residue ribosomal protein fusion product 1)
- RPS6KB2 (ribosomal protein S6 kinase B2)
- PTEN (phosphatase and tensin homolog)
- PTPN11 (protein tyrosine phosphatase non-receptor type 11)
- AKT1S1 (AKT1 substrate 1)
- CUL1 (cullin 1)
- NRAS (NRAS proto-oncogene, GTPase)
- UBC (ubiquitin C)
- RAF1 (Raf-1 proto-oncogene, serine/threonine kinase)
- PIK3CA (phosphatidylinositol-4,5-bisphosphate 3-kinase catalytic subunit alpha)
- WWP1 (WW domain containing E3 ubiquitin protein ligase 1)
- MTOR (mechanistic target of rapamycin kinase)
- PSEN2 (presenilin 2)
- HRAS (HRas proto-oncogene, GTPase)
- RBX1 (ring-box 1)
- RPS27A (ribosomal protein S27a)
- NRG2 (neuregulin 2)
- GFAP (glial fibrillary acidic protein)
- SKP1 (S-phase kinase associated protein 1)
- CSN2 (casein beta)
- MAPK3 (mitogen-activated protein kinase 3)

Set: Signaling by ERBB4
